# regulation of hormone levels

Organism: Mus musculus
Source: Gene Ontology annotations
Aspect: biological process
Further genes annotated only to more specific terms: 701
Evidence codes: IEA electronic annotation; IMP mutant phenotype; ISO sequence orthology

Any process that modulates the levels of hormone within an organism or a tissue. A hormone is any substance formed in very small amounts in one specialized organ or group of cells and carried (sometimes in the bloodstream) to another organ or group of cells in the same organism, upon which it has a specific regulatory action.

Genes annotated directly (5):
- Sin3a (SIN3 transcription regulator family member A): involved in, ISO; IEA
- Sox8 (SRY (sex determining region Y)-box 8): acts upstream of or within, IMP PMID:19286648
- Bcat2 (branched chain aminotransferase 2, mitochondrial): acts upstream of or within, IMP PMID:17767905
- Cacna1a (calcium channel, voltage-dependent, P/Q type, alpha 1A subunit): acts upstream of or within, IMP (occurs in spinal cord; has input Trh) PMID:8229069; IMP (occurs in cerebellum; has input Trh) PMID:8957685; IMP (occurs in brainstem; has input Trh) PMID:8957685
- Slc39a14 (solute carrier family 39 (zinc transporter), member 14): acts upstream of, IMP PMID:21445361

Genes annotated directly: involved in, IEA (4):
Rab11fip1, Rab11fip5, Rapgef4, Rdh10

Identifier: GO:0010817
Parent terms: is a regulation of biological quality
Child terms with annotated genes: regulation of angiotensin levels in blood (16); hormone transport (120); regulation of hormone metabolic process (53); hormone metabolic process (263); regulation of hormone secretion (349)
